METTL2B (Homo sapiens): relations recorded in MSigDB transcription factor motif sets

METTL2B has its expression controlled by ETS2; MAFG; MAZ; NFE2L1; NFE2L2; TCF3.